Organism: Homo sapiens
Source: Orphanet rare diseases and associated genes

Associated genes (13):
- PEX1 (peroxisomal biogenesis factor 1): disease-causing germline mutation(s), PMID:20301621
- PEX10 (peroxisomal biogenesis factor 10): disease-causing germline mutation(s), PMID:20301621
- PEX11B (peroxisomal biogenesis factor 11 beta): disease-causing germline mutation(s), PMID:22581968
- PEX12 (peroxisomal biogenesis factor 12): disease-causing germline mutation(s), PMID:20301621
- PEX13 (peroxisomal biogenesis factor 13): disease-causing germline mutation(s), PMID:20301621
- PEX14 (peroxisomal biogenesis factor 14): disease-causing germline mutation(s), PMID:20301621
- PEX16 (peroxisomal biogenesis factor 16): disease-causing germline mutation(s), PMID:20301621
- PEX19 (peroxisomal biogenesis factor 19): disease-causing germline mutation(s), PMID:20301621
- PEX2 (peroxisomal biogenesis factor 2): disease-causing germline mutation(s), PMID:20301621
- PEX26 (peroxisomal biogenesis factor 26): disease-causing germline mutation(s), PMID:20301621
- PEX3 (peroxisomal biogenesis factor 3): disease-causing germline mutation(s), PMID:20301621
- PEX5 (peroxisomal biogenesis factor 5): disease-causing germline mutation(s), PMID:20301621
- PEX6 (peroxisomal biogenesis factor 6): disease-causing germline mutation(s), PMID:20301621

Disease: Zellweger syndrome
A rare peroxisome biogenesis disorder (the most severe variant of Peroxisome biogenesis disorder spectrum) characterized by neuronal migration defects in the brain, dysmorphic craniofacial features, profound hypotonia, neonatal seizures, and liver dysfunction.
Identifier: ORPHA:912
Parent terms: is a Developmental anomaly of metabolic origin; is a Multiple congenital anomalies/dysmorphic syndrome-intellectual disability; is a Peroxisome biogenesis disorder; is a Peroxisomal disease with epilepsy; is a Genetic multiple congenital anomalies/dysmorphic syndrome-intellectual disability; is a Nephropathy secondary to a storage or other metabolic disease; is a Craniofacial anomaly with cataract; is a Rare disorder potentially indicated for kidney transplant
